# adenylate cyclase-modulating G protein-coupled receptor signaling pathway

Organism: Xenopus tropicalis
Source: Gene Ontology annotations
Aspect: biological process
Evidence codes: IBA biological aspect of ancestor; IEA electronic annotation

A G protein-coupled receptor signaling pathway in which the signal is transmitted via the activation or inhibition of adenylyl cyclase activity and a subsequent change in the intracellular concentration of cyclic AMP (cAMP).

Genes annotated directly: acts upstream of or within, IEA | involved in, IBA (6):
gnai1 gnai3 gnao1 gnat1 gnat2 gnaz

Genes annotated directly: acts upstream of or within, IEA (6):
- gnai2 (guanine nucleotide binding protein (G protein), alpha inhibiting activity polypeptide 2)
- calcr (calcitonin receptor)
- adcy9 (adenylate cyclase 9)
- ptgir (prostaglandin I2 receptor)
- adgrg6 (adhesion G protein-coupled receptor G6)
- mas1 (MAS1 proto-oncogene, G protein-coupled receptor)

Genes annotated directly: involved in, IBA (13):
- adcyap1r1 (adenylate cyclase activating polypeptide 1 (pituitary) receptor type I)
- crhr1 (corticotropin releasing hormone receptor 1, gene 1)
- gcg (glucagon)
- gipr (gastric inhibitory polypeptide receptor)
- glp2r (glucagon-like peptide 2 receptor)
- gna11 (guanine nucleotide binding protein (G protein), alpha 11 (Gq class))
- gna14 (guanine nucleotide binding protein (G protein), alpha 14)
- gna15 (guanine nucleotide binding protein (G protein), alpha 15 (Gq class))
- htr6 (5-hydroxytryptamine (serotonin) receptor 6, G protein-coupled)
- LOC100487239 (glucagon receptor)
- pth2r (parathyroid hormone 2 receptor)
- sctr (secretin receptor)
- vipr1 (vasoactive intestinal peptide receptor 1)

Further genes annotated to more specific terms (137):
hrh4.f7 pth1r htr1a adgrd1 LOC101734328 hrh3 prkaca mc2r gpr119 LOC108647353 adra1b glp1r fshr rxfp1 adcy5 gpr26 cxcr4 prkar1a mtnr1a LOC116408597 hrh4.g3 gpr6 mc4r LOC116411002 LOC100494508
adrb2 ptger1 adrb1 adcy6 LOC100490372 hrh4.f6 htr1d prkacb htr1e prkx ptger3 ptger2 htr1f mc5r LOC100498398 LOC116407785 LOC101730220 hrh4.e1 chrm1 hrh4.g1 tmem116 npy2r gpr37l1 crhr1.2 chrm5
LOC108648321 LOC116411706 calcb lpar1 lpar2 adora2a prkar1b gpr176 adora2b chrm4 adgrf3 LOC116411093 LOC100497949 gpr61 hrh4.f1 drd1 prkar2b gnaq drd4 gcgr adgrf1 hrh4.g2 LOC116411748 lpar3 htr4
hrh4.d1 palm s1pr3 adm calhm4 gpr157 mc1r adcy7 LOC101735190 gpr4 casr htr1b adra1a drd5 LOC100493728 s1pr5 rxfp2 gpr37 adcy1 prkar2a adgrf4 ptger4 hrh4.b2 chrm3 drd1c
psap LOC116412276 hrh4.f2 LOC116408821 cnr2 adra1d LOC100494476 LOC116408593 htr5a adcy8 drd2 gpr161 chrm2 pthlh cdyl2 LOC116411747 LOC116411749 ptgfr gnal gpbar1 dnajc27 gpr78 gna13 s1pr4 mc3r
hrh4.f5 lhcgr s1pr2 adcy4 gpr12 cnr1 tbxa2r LOC116411746 LOC100496115 LOC100489151 tshr aplnr

Identifier: GO:0007188
Synonyms: adenylate cyclase-modulating GPCR signaling pathway; G protein signaling, coupled to cAMP nucleotide second messenger; G protein signaling, coupled to cyclic AMP nucleotide second messenger; G protein signalling, coupled to cAMP nucleotide second messenger; G protein signalling, coupled to cyclic AMP nucleotide second messenger; G-protein signaling, coupled to cAMP nucleotide second messenger
Parent terms: is a G protein-coupled receptor signaling pathway
Child terms with annotated genes: adenylate cyclase-activating G protein-coupled receptor signaling pathway (106); adenylate cyclase-inhibiting G protein-coupled receptor signaling pathway (36)
